SFPQ (Homo sapiens): relations recorded in curated interaction databases (part 1 of 2)

SFPQ interacts with AAGAB (IntAct) [PMID 28877994]; AAK1 (IntAct) [PMID 28877994]; AAR2 (BioGRID) [PMID 28515276]; AASDHPPT (IntAct) [PMID 28877994]; ABCF1 (DIP) [PMID 26751641]; ABLIM1 (IntAct) [PMID 28877994]; ACAA1 (IntAct) [PMID 28877994]; ACAT1 (IntAct/BioGRID) [PMID 26344197, 28877994]; ACE2 (BioGRID) [PMID 36057605]; ACLY (IntAct) [PMID 28877994]; ACTA1 (IntAct) [PMID 26184334]; ACTC1 (IntAct/BioGRID) [PMID 28877994, 30890647]; ACTG1 (IntAct) [PMID 28877994]; ACTL8 (IntAct) [PMID 28877994]; ACTN1 (IntAct) [PMID 28877994]; ACTN4 (IntAct) [PMID 28877994]; ACTR1A (IntAct) [PMID 28877994]; ACTR2 (IntAct) [PMID 28877994]; ACTR3 (IntAct) [PMID 28877994]; ADA (IntAct) [PMID 28877994]; ADAR (BioGRID) [PMID 32433965]; ADARB1 (BioGRID) [PMID 32433965]; ADD1 (IntAct) [PMID 28877994]; ADD3 (IntAct) [PMID 28877994]; ADRM1 (IntAct) [PMID 28877994].
SFPQ interacts with AGO2 (IntAct) [PMID 28877994]; AGR2 (BioGRID) [PMID 30575818]; AHCY (IntAct) [PMID 28877994]; AHNAK (IntAct) [PMID 28877994]; AHSA1 (IntAct/BioGRID) [PMID 26693507, 28877994]; AIMP1 (IntAct) [PMID 28877994]; AIMP2 (IntAct) [PMID 28877994]; ALDOA (IntAct) [PMID 28877994]; ALPG (IntAct) [PMID 28877994]; ALPI (IntAct) [PMID 28877994]; ALYREF (IntAct/BioGRID) [PMID 28514442]; ANG (IntAct) [PMID 28777577]; ANKRD50 (BioGRID) [PMID 33961781]; ANXA2 (IntAct) [PMID 28877994]; ANXA7 (IntAct) [PMID 28877994]; AP1B1 (IntAct) [PMID 28877994]; AP1G1 (IntAct) [PMID 28877994]; AP1M1 (IntAct) [PMID 28877994]; AP1M2 (IntAct) [PMID 28877994]; AP2A1 (IntAct/DIP) [PMID 26751641, 28877994]; AP2A2 (IntAct) [PMID 28877994]; AP2B1 (IntAct) [PMID 28877994]; AP2M1 (IntAct/BioGRID) [PMID 19380743, 28877994]; APBB1 (BioGRID) [PMID 16055720]; APEX1 (BioGRID) [PMID 22939629, 28986522].
SFPQ interacts with APOBEC3F (IntAct) [PMID 28877994]; APOE (IntAct) [PMID 28877994]; AR (BioGRID) [PMID 17452459, 32814769, 35785414]; ARFGAP1 (IntAct) [PMID 28877994]; ARHGAP24 (BioGRID) [PMID 36168627]; ARMC12 (BioGRID) [PMID 30026490]; ARPC1A (IntAct) [PMID 28877994]; ARPC1B (IntAct) [PMID 28877994]; ARPC2 (IntAct) [PMID 28877994]; ARRB2 (IntAct/BioGRID) [PMID 17620599]; ASB12 (BioGRID) [PMID 24337577]; ASB18 (BioGRID) [PMID 24337577]; ASB3 (BioGRID) [PMID 24337577]; ASH2L (IntAct) [PMID 28877994]; ATF1 (BioGRID) [PMID 25192599, 26344197, 35271311]; ATP11C (IntAct/BioGRID) [PMID 30021884]; ATP1A1 (IntAct) [PMID 28877994]; ATP1B3 (IntAct) [PMID 28877994]; ATP6AP1 (IntAct) [PMID 28877994]; ATP6V0A1 (IntAct) [PMID 28877994]; ATP6V0D1 (IntAct) [PMID 28877994]; ATP6V1A (IntAct) [PMID 28877994]; ATP6V1C1 (IntAct) [PMID 28877994]; ATXN2 (IntAct) [PMID 26184334]; ATXN2L (IntAct) [PMID 26184334, 28877994].
SFPQ interacts with ATXN3 (BioGRID) [PMID 30455355]; AURKA (IntAct) [PMID 28877994]; BAG5 (IntAct) [PMID 28877994]; BAP1 (BioGRID) [PMID 35446349]; BASP1 (IntAct) [PMID 28877994]; BCLAF1 (IntAct) [PMID 20932480]; BGLT3 (BioGRID) [PMID 32347575]; BIN1 (IntAct/BioGRID) [PMID 28877994, 31815296]; BIRC3 (BioGRID) [PMID 30948266]; BMI1 (IntAct) [PMID 34316702]; BMP2K (IntAct) [PMID 28877994]; BOD1L1 (IntAct) [PMID 28877994]; BRCA1 (BioGRID) [PMID 26831064]; BRD4 (BioGRID) [PMID 31239290, 32416067, 35987950]; BST2 (IntAct) [PMID 28877994]; BTF3 (BioGRID) [PMID 33644029]; BTK (IntAct/BioGRID) [PMID 21080425]; BTRC (BioGRID) [PMID 36199071]; BUB3 (IntAct) [PMID 28877994]; BZW1 (IntAct) [PMID 28877994]; C10orf88 (IntAct) [PMID 28877994]; C19orf53 (DIP) [PMID 26751641]; C1QBP (IntAct) [PMID 26184334, 28877994]; C1orf198 (IntAct) [PMID 28877994]; C1orf35 (IntAct) [PMID 28877994].
SFPQ interacts with C8orf82 (BioGRID) [PMID 32877691]; CADM1 (IntAct) [PMID 28877994]; CALCOCO1 (IntAct) [PMID 28877994]; CALCOCO2 (IntAct) [PMID 28877994]; CALD1 (IntAct) [PMID 28877994]; CALR (IntAct) [PMID 28877994]; CAPRIN1 (IntAct/BioGRID/HPRD) [PMID 11060040, 28877994, 35831314]; CAPZA1 (IntAct) [PMID 28877994]; CAPZA2 (IntAct) [PMID 28877994]; CARS1 (BioGRID) [PMID 26344197]; CASK (IntAct) [PMID 28877994]; CBLL1 (BioGRID) [PMID 19535458]; CCAR2 (IntAct) [PMID 28877994]; CCDC8 (BioGRID) [PMID 24711643]; CCNF (BioGRID) [PMID 33729478, 36114006]; CCNY (IntAct) [PMID 28877994]; CCT3 (IntAct) [PMID 28877994]; CCT5 (IntAct) [PMID 28877994]; CCT6A (IntAct) [PMID 28877994]; CCT8 (IntAct) [PMID 28877994]; CD274 (BioGRID) [PMID 32941674]; CD2AP (IntAct) [PMID 28877994]; CD2BP2 (IntAct/BioGRID) [PMID 15105431, 28561026, 34133714]; CD55 (IntAct) [PMID 28877994]; CD81 (BioGRID) [PMID 23463506].
SFPQ interacts with CDC5L (IntAct/BioGRID) [PMID 11101529, 20467437, 22939629, 26344197, 35831314]; CDCA3 (IntAct) [PMID 28877994]; CDH1 (IntAct) [PMID 28877994]; CDK2 (BioGRID) [PMID 21319273]; CDK7 (BioGRID) [PMID 36042349]; CDK9 (BioGRID) [PMID 26209609]; CEBPA (IntAct/BioGRID) [PMID 18239623, 28877994]; CELF1 (BioGRID) [PMID 29395067]; CEP135 (IntAct) [PMID 35709258]; CEP55 (BioGRID) [PMID 34133714]; CFAP97 (BioGRID) [PMID 35271311]; CFL1 (IntAct) [PMID 28877994]; CFTR (IntAct) [PMID 29924966, 31324722, 36012204]; CGN (IntAct) [PMID 28877994]; CHD1 (DIP) [PMID 26751641]; CHD3 (BioGRID) [PMID 28977666]; CHD4 (BioGRID) [PMID 28977666]; CHEK2 (IntAct/BioGRID) [PMID 23178491]; CHMP4B (IntAct/BioGRID) [PMID 28877994, 31586073]; CHMP4C (BioGRID) [PMID 31586073]; CHORDC1 (IntAct) [PMID 28877994]; CIAO1 (IntAct) [PMID 28877994]; CIAPIN1 (IntAct) [PMID 28877994]; CIC (BioGRID) [PMID 29844126]; CIT (BioGRID) [PMID 31586073].
SFPQ interacts with CKAP4 (IntAct) [PMID 28877994]; CKB (IntAct) [PMID 28877994]; CLDND1 (IntAct) [PMID 28877994]; CLINT1 (IntAct) [PMID 28877994]; CLNS1A (IntAct) [PMID 28877994]; CLP1 (HPRD) [PMID 11060040]; CLTA (IntAct) [PMID 28877994]; CLTB (IntAct) [PMID 28877994]; CLTC (IntAct) [PMID 28877994]; CLU (IntAct) [PMID 28877994]; CMAS (IntAct) [PMID 28877994]; CNN2 (IntAct) [PMID 28877994]; CNN3 (IntAct) [PMID 28877994]; CNP (IntAct) [PMID 28877994]; CNTN4 (IntAct) [PMID 28877994]; COBL (IntAct) [PMID 28877994]; COBLL1 (IntAct) [PMID 28877994]; COPB2 (DIP) [PMID 26751641]; COPG1 (IntAct) [PMID 28877994]; COPS3 (IntAct) [PMID 28877994]; COPS4 (IntAct) [PMID 28877994]; COPS5 (IntAct/BioGRID) [PMID 21145461]; CORO1B (IntAct) [PMID 28877994]; CORO1C (IntAct) [PMID 28877994]; COX5A (BioGRID) [PMID 26344197].
SFPQ interacts with CPNE1 (IntAct) [PMID 28877994]; CPSF3 (IntAct) [PMID 28877994]; CPSF6 (BioGRID/HPRD) [PMID 11060040, 35831314]; CPSF7 (BioGRID) [PMID 24981860, 34133714, 35831314]; CRACD (IntAct) [PMID 28877994]; CRB1 (IntAct) [PMID 26184334]; CRKL (IntAct) [PMID 28877994]; CRY1 (IntAct/BioGRID) [PMID 23133559, 25756610]; CSNK1A1 (IntAct) [PMID 28877994]; CSNK1D (IntAct) [PMID 28877994]; CSNK1G3 (IntAct) [PMID 28877994]; CSNK2A1 (IntAct/BioGRID) [PMID 22113938, 28877994]; CTBP1 (IntAct/BioGRID) [PMID 31041561, 34133714, 35831314]; CTNNA1 (IntAct) [PMID 28877994]; CTNNB1 (IntAct/BioGRID) [PMID 27684187, 28877994]; CTNND1 (IntAct) [PMID 28877994]; CTTN (IntAct/BioGRID) [PMID 28877994, 34133714]; CUL3 (BioGRID) [PMID 35563538]; CUL4B (BioGRID) [PMID 28225217, 34026424]; CUL7 (BioGRID) [PMID 24711643]; CWC15 (BioGRID) [PMID 35831314]; CXADR (IntAct) [PMID 28877994]; CXXC1 (IntAct) [PMID 28877994]; CYCS (BioGRID) [PMID 33961781]; CYLD (BioGRID) [PMID 27591049].
SFPQ interacts with CZIB (BioGRID) [PMID 35271311]; DAB2 (IntAct) [PMID 28877994]; DBN1 (IntAct) [PMID 28877994]; DCAF7 (IntAct) [PMID 28877994]; DCP1A (IntAct) [PMID 28877994]; DCP1B (IntAct) [PMID 26184334, 28877994]; DCPS (BioGRID) [PMID 29478914]; DCUN1D3 (IntAct) [PMID 28877994]; DDB1 (BioGRID) [PMID 35831314]; DDRGK1 (BioGRID) [PMID 32807901]; DDX1 (IntAct) [PMID 28877994]; DDX17 (IntAct/BioGRID/HPRD) [PMID 15848144, 26344197, 28877994, 34133714]; DDX20 (IntAct) [PMID 28877994]; DDX21 (IntAct/BioGRID) [PMID 22939629, 28877994]; DDX23 (BioGRID/HPRD) [PMID 15848144, 35831314]; DDX24 (DIP) [PMID 26751641]; DDX3X (IntAct) [PMID 28877994]; DDX41 (IntAct) [PMID 25920683, 28877994]; DDX42 (IntAct/BioGRID) [PMID 24981860, 28877994]; DDX5 (IntAct/BioGRID/HPRD) [PMID 15848144, 28877994, 35831314]; DDX6 (IntAct) [PMID 26184334, 28877994]; DENND1A (IntAct) [PMID 28877994]; DHCR7 (IntAct) [PMID 28877994]; DHPS (IntAct/BioGRID) [PMID 28514442, 28877994, 33961781]; DHX15 (IntAct) [PMID 28877994].
SFPQ interacts with DHX57 (BioGRID) [PMID 35271311]; DHX9 (IntAct/DIP/BioGRID/HPRD) [PMID 15848144, 26184334, 26751641, 31815296]; DICER1 (IntAct) [PMID 21858095, 28877994]; DIDO1 (IntAct/BioGRID) [PMID 28514442, 30931476, 33961781]; DLG1 (IntAct) [PMID 28877994]; DLST (IntAct) [PMID 28877994]; DMRTB1 (BioGRID) [PMID 34133714]; DNAJA1 (IntAct) [PMID 28877994]; DNAJA2 (IntAct) [PMID 28877994]; DNAJA3 (IntAct) [PMID 28877994]; DNAJB1 (IntAct) [PMID 28877994]; DNAJB11 (IntAct) [PMID 28877994]; DNAJB12 (IntAct) [PMID 28877994]; DNAJB2 (IntAct) [PMID 28877994]; DNAJC19 (BioGRID) [PMID 22939629]; DNAJC21 (BioGRID) [PMID 35271311]; DNMBP (IntAct) [PMID 28877994]; DOT1L (BioGRID) [PMID 35850772]; DPH5 (BioGRID) [PMID 26344197]; DPP4 (IntAct) [PMID 28877994]; DRG1 (IntAct) [PMID 28877994]; DSG2 (IntAct) [PMID 28877994]; DSP (IntAct) [PMID 28877994]; DTX2 (BioGRID) [PMID 35198878]; DUX4 (IntAct/BioGRID) [PMID 26816005].
SFPQ interacts with DUX4L9 (IntAct/BioGRID) [PMID 26816005]; DYRK1A (BioGRID) [PMID 30773093]; E2F1 (BIND) [PMID 12808131]; EDC3 (IntAct) [PMID 26184334, 28877994]; EDC4 (IntAct) [PMID 28877994]; EED (BioGRID) [PMID 24457600]; EEF1A1 (IntAct/BioGRID/HPRD) [PMID 12840015, 28877994, 35831314]; EEF1D (IntAct) [PMID 28877994]; EEF1G (IntAct/BioGRID/HPRD) [PMID 12840015, 28877994, 35831314]; EEF2 (IntAct) [PMID 28877994]; EFTUD2 (BioGRID/HPRD) [PMID 12403470, 15848144, 22939629, 28515276]; EGFR (IntAct/BioGRID) [PMID 24189400]; EHD1 (IntAct) [PMID 28877994]; EIF2S1 (IntAct) [PMID 28877994]; EIF3A (IntAct) [PMID 28877994]; EIF3B (IntAct) [PMID 28877994]; EIF3D (IntAct) [PMID 28877994]; EIF3F (BioGRID) [PMID 31527668]; EIF3G (IntAct) [PMID 28877994]; EIF3H (IntAct) [PMID 28877994]; EIF3I (IntAct) [PMID 28877994]; EIF3J (IntAct) [PMID 28877994]; EIF3M (IntAct) [PMID 28877994]; EIF4A1 (IntAct) [PMID 28877994]; EIF4A3 (IntAct) [PMID 28877994].
SFPQ interacts with EIF4B (IntAct) [PMID 28877994]; EIF4ENIF1 (IntAct) [PMID 26184334, 28877994]; EIF5A (BioGRID) [PMID 24981860]; ELAVL1 (IntAct/BioGRID/HPRD) [PMID 15848144, 19322201, 28877994, 29395067]; EMD (IntAct) [PMID 28877994]; EML4 (IntAct) [PMID 28877994]; EMP2 (IntAct) [PMID 28877994]; EP300 (BioGRID) [PMID 33742100]; EPB41L1 (IntAct) [PMID 28877994]; EPB41L2 (IntAct) [PMID 28877994]; EPB41L5 (IntAct) [PMID 28877994]; EPCAM (IntAct) [PMID 28877994]; EPN1 (IntAct) [PMID 28877994]; EPN3 (IntAct) [PMID 28877994]; EPRS1 (IntAct) [PMID 28877994]; EPS15 (IntAct) [PMID 28877994]; EPS15L1 (IntAct) [PMID 28877994]; EPS8L2 (IntAct) [PMID 28877994]; EPSTI1 (IntAct) [PMID 28877994]; ERAL1 (IntAct) [PMID 28877994]; ERCC6 (BioGRID) [PMID 26030138]; ERG (BioGRID) [PMID 24591637]; ERLIN1 (IntAct) [PMID 28877994]; ERLIN2 (IntAct) [PMID 28877994]; ERP44 (IntAct) [PMID 28877994].
SFPQ interacts with ESR1 (IntAct/BioGRID) [PMID 20348541, 25604459]; EWSR1 (IntAct/BioGRID) [PMID 28514442, 33961781]; EXOSC10 (BioGRID) [PMID 35271311]; EXOSC2 (BioGRID) [PMID 35271311]; EXOSC5 (BIND/IntAct/BioGRID/HPRD) [PMID 15231747]; EXOSC7 (IntAct) [PMID 28877994]; EXOSC8 (IntAct/BioGRID) [PMID 28877994, 34133714]; EZH2 (BioGRID) [PMID 36517590]; EZR (IntAct) [PMID 28877994]; FAM221A (IntAct) [PMID 28877994]; FAM76B (BioGRID) [PMID 24981860]; FAM98A (IntAct/BioGRID) [PMID 28514442]; FANCD2 (BioGRID) [PMID 31180492]; FARP1 (IntAct) [PMID 28877994]; FASN (IntAct) [PMID 28877994]; FBL (HPRD) [PMID 15848144]; FBP1 (BioGRID) [PMID 32041737]; FBXO22 (IntAct) [PMID 28877994]; FBXW7 (BioGRID) [PMID 33658012]; FCHO2 (IntAct) [PMID 28877994]; FDFT1 (IntAct) [PMID 28877994]; FGF11 (BioGRID) [PMID 28027390]; FH (IntAct) [PMID 28877994]; FHL2 (BioGRID/HPRD) [PMID 11161712]; FLII (IntAct) [PMID 28877994].
SFPQ interacts with FLNA (IntAct) [PMID 28877994]; FLOT1 (IntAct) [PMID 28877994]; FLOT2 (IntAct) [PMID 28877994]; FMNL2 (IntAct) [PMID 28877994]; FMR1 (IntAct/BioGRID) [PMID 21653829, 28877994, 31413325, 32525608]; FN1 (BioGRID) [PMID 19738201]; FN3K (IntAct) [PMID 28877994]; FNDC3A (BioGRID) [PMID 32963011]; FOLR1 (IntAct) [PMID 28877994]; FOXC1 (BioGRID) [PMID 34551306]; FUS (IntAct/BioGRID/HPRD) [PMID 15975576, 25192599, 26344197, 28877994, 35271311]; FXR1 (IntAct/BioGRID) [PMID 21653829, 28877994, 35271311]; FXR2 (IntAct/BioGRID) [PMID 21653829, 26184334]; FZR1 (BioGRID) [PMID 33306668]; G3BP1 (IntAct) [PMID 26184334, 28877994]; G3BP2 (IntAct) [PMID 26184334, 28877994]; GABARAP (IntAct) [PMID 20562859]; GABARAPL1 (IntAct) [PMID 20562859]; GABARAPL2 (IntAct) [PMID 20562859]; GAK (IntAct) [PMID 28877994]; GANAB (IntAct) [PMID 28877994]; GAPDH (IntAct) [PMID 28877994]; GAS7 (IntAct/BioGRID) [PMID 16055720, 26766589]; GATA4 (BioGRID) [PMID 35182466]; GCN1 (BioGRID) [PMID 35831314].
SFPQ interacts with GDI2 (IntAct) [PMID 28877994]; GEMIN2 (IntAct) [PMID 28877994]; GEMIN4 (IntAct) [PMID 28877994]; GEMIN5 (IntAct) [PMID 28877994]; GEMIN8 (IntAct) [PMID 28877994]; GGH (IntAct) [PMID 28877994]; GIPC1 (IntAct) [PMID 28877994]; GJA1 (IntAct) [PMID 28877994]; GLDC (IntAct/BioGRID) [PMID 28877994, 34244482]; GLG1 (IntAct) [PMID 28877994]; GLRX3 (IntAct) [PMID 28877994]; GNA11 (IntAct) [PMID 28877994]; GNA13 (IntAct) [PMID 28877994]; GNAI2 (IntAct) [PMID 28877994]; GNAI3 (IntAct) [PMID 28877994]; GNAQ (IntAct) [PMID 28877994]; GNAS (IntAct) [PMID 28877994]; GNB1 (IntAct) [PMID 28877994]; GNB2 (IntAct) [PMID 28877994]; GNPDA1 (IntAct) [PMID 28877994]; GPC1 (IntAct) [PMID 28877994]; GPC3 (IntAct) [PMID 28877994]; GPRC5A (IntAct) [PMID 28877994]; GPRC5C (IntAct) [PMID 28877994]; GSK3B (IntAct/BioGRID) [PMID 20932480, 30711629].
SFPQ interacts with GSN (IntAct) [PMID 28877994]; GTF2I (IntAct) [PMID 28877994]; GULP1 (IntAct) [PMID 28877994]; H1-10 (HPRD) [PMID 15848144]; H1-2 (IntAct/HPRD) [PMID 15848144, 28877994]; H1-5 (IntAct) [PMID 28877994]; H3-4 (BioGRID) [PMID 20850016]; H4C1 (BioGRID) [PMID 30804502]; H4C11 (BioGRID) [PMID 30804502]; H4C12 (BioGRID) [PMID 30804502]; H4C13 (BioGRID) [PMID 30804502]; H4C14 (BioGRID) [PMID 30804502]; H4C15 (BioGRID) [PMID 30804502]; H4C16 (BioGRID) [PMID 30804502]; H4C2 (BioGRID) [PMID 30804502]; H4C3 (BioGRID) [PMID 30804502]; H4C4 (BioGRID) [PMID 30804502]; H4C5 (BioGRID) [PMID 30804502]; H4C6 (BioGRID) [PMID 30804502]; H4C8 (BioGRID) [PMID 30804502]; H4C9 (BioGRID) [PMID 30804502]; HADHA (IntAct) [PMID 28877994]; HADHB (IntAct) [PMID 28877994]; HCFC1 (IntAct) [PMID 28877994]; HDAC1 (BioGRID) [PMID 16731528, 19339282, 21106524, 21566083].
SFPQ interacts with HDAC2 (BioGRID) [PMID 19339282]; HDAC5 (BioGRID) [PMID 21081666]; HDAC6 (BioGRID) [PMID 35676659]; HDLBP (IntAct) [PMID 28877994]; HECTD1 (BioGRID) [PMID 33711283]; HELZ (IntAct) [PMID 28877994]; HEXIM1 (IntAct/BioGRID) [PMID 24981860, 29845934]; HIP1 (IntAct) [PMID 28877994]; HIP1R (IntAct/BioGRID) [PMID 28514442, 33961781]; HLA-A (IntAct) [PMID 28877994]; HNF4A (IntAct) [PMID 23714182]; HNRNPA0 (IntAct) [PMID 28877994]; HNRNPA1 (IntAct/BioGRID/HPRD) [PMID 15848144, 20932480, 22446626, 26344197, 28877994, 34079125]; HNRNPA2B1 (IntAct/BioGRID/HPRD) [PMID 15848144, 26344197, 28877994]; HNRNPA3 (IntAct/BioGRID/HPRD) [PMID 15848144, 26344197, 28877994]; HNRNPAB (IntAct) [PMID 28877994]; HNRNPC (IntAct/BioGRID/HPRD) [PMID 15848144, 22939629, 28877994]; HNRNPD (IntAct/BioGRID) [PMID 26344197, 28877994]; HNRNPDL (IntAct) [PMID 28877994]; HNRNPF (IntAct) [PMID 28877994]; HNRNPH1 (BioGRID) [PMID 26760575, 35271311]; HNRNPH3 (IntAct) [PMID 28877994]; HNRNPK (IntAct/HPRD) [PMID 15848144, 28877994]; HNRNPL (IntAct/BioGRID/HPRD) [PMID 15848144, 22939629, 28877994]; HNRNPM (IntAct/BioGRID) [PMID 22939629, 28877994].
SFPQ interacts with HNRNPR (BioGRID/HPRD) [PMID 15848144, 22939629]; HNRNPU (BioGRID/HPRD) [PMID 12840015, 15848144, 35831314]; HSD17B4 (IntAct) [PMID 28877994]; HSDL2 (IntAct) [PMID 28877994]; HSF1 (BioGRID) [PMID 36339263]; HSP90AA1 (IntAct) [PMID 28877994]; HSP90AB1 (IntAct) [PMID 28877994]; HSP90B1 (IntAct) [PMID 28877994]; HSPA1A (IntAct) [PMID 28877994]; HSPA1B (IntAct) [PMID 28877994]; HSPA5 (IntAct/BioGRID/HPRD) [PMID 12840015, 28877994, 35831314]; HSPA8 (IntAct/BioGRID) [PMID 28877994, 35831314]; HSPA9 (IntAct) [PMID 28877994]; HSPBP1 (IntAct) [PMID 28877994]; HSPD1 (IntAct) [PMID 28877994]; HSPH1 (IntAct) [PMID 28877994]; HTATSF1 (BioGRID) [PMID 22939629]; HULC (BioGRID) [PMID 32572027]; HUWE1 (BioGRID) [PMID 25147182]; HYCC1 (IntAct) [PMID 28877994]; IARS1 (IntAct) [PMID 28877994]; IDH1 (IntAct/BioGRID) [PMID 28877994, 35831314]; IFI16 (BioGRID) [PMID 31665637]; IFI44L (HPRD) [PMID 15848144]; IGF2BP1 (IntAct) [PMID 28877994].
SFPQ interacts with IGF2BP2 (IntAct) [PMID 28877994]; IGF2BP3 (IntAct) [PMID 28877994]; IGFBP3 (BioGRID) [PMID 30725116]; IKZF1 (BioGRID) [PMID 35583604]; IKZF3 (BioGRID) [PMID 35583604]; ILF2 (IntAct) [PMID 28877994]; ILF3 (BioGRID) [PMID 22939629]; IMMT (BioGRID) [PMID 26344197]; INPP5A (IntAct) [PMID 28877994]; INS (BioGRID) [PMID 32457219]; IQGAP1 (IntAct) [PMID 28877994]; ITGA4 (BioGRID) [PMID 22623428]; ITM2B (IntAct) [PMID 28877994]; JMJD6 (IntAct) [PMID 24498420]; JPT1 (IntAct/BioGRID/HPRD) [PMID 16169070]; JUN (IntAct) [PMID 25609649]; JUP (IntAct) [PMID 28877994]; KATNIP (IntAct) [PMID 26714646]; KCTD3 (IntAct) [PMID 28877994]; KDF1 (BioGRID) [PMID 32239614]; KDM1A (IntAct/DIP) [PMID 26751641]; KHDRBS1 (IntAct/BioGRID) [PMID 26344197, 28877994]; KHSRP (IntAct) [PMID 28877994]; KIF14 (BioGRID) [PMID 31586073]; KIF20A (BioGRID) [PMID 31586073].
SFPQ interacts with KIF23 (BioGRID) [PMID 31586073]; KIF2A (DIP) [PMID 26751641]; KIF5B (IntAct) [PMID 28877994]; KIN (IntAct) [PMID 28877994]; KMT2A (IntAct) [PMID 26766589]; KPNA1 (IntAct) [PMID 28877994]; KPNA3 (IntAct) [PMID 28877994]; KPNB1 (IntAct) [PMID 28877994]; KRT31 (BioGRID) [PMID 34133714]; L1TD1 (IntAct) [PMID 25702638]; LACTB (IntAct) [PMID 28877994]; LAD1 (IntAct) [PMID 28877994]; LAMTOR5 (IntAct/BioGRID) [PMID 23414517]; LARP1 (IntAct) [PMID 28877994]; LARP7 (BioGRID) [PMID 29845934]; LASP1 (IntAct) [PMID 28877994]; LCTL (IntAct) [PMID 26184334]; LDHA (IntAct) [PMID 28877994]; LDHB (IntAct) [PMID 28877994]; LGALS8 (IntAct) [PMID 28877994]; LGALS9 (BioGRID) [PMID 31995728]; LIMA1 (IntAct) [PMID 28877994]; LIMCH1 (IntAct) [PMID 28877994]; LINC00624 (BioGRID) [PMID 36252997]; LINC01554 (BioGRID) [PMID 30809309].
SFPQ interacts with LMNA (IntAct/BioGRID) [PMID 25948554, 28877994]; LMNB1 (IntAct) [PMID 28877994]; LMO7 (IntAct/BioGRID) [PMID 26344197, 28877994]; LONP1 (BioGRID) [PMID 33961781]; LOXL2 (BioGRID) [PMID 31409639]; LRPAP1 (IntAct) [PMID 28877994]; LRPPRC (IntAct) [PMID 28877994]; LRRC59 (IntAct) [PMID 28877994]; LRRK2 (IntAct) [PMID 31046837]; LSM11 (IntAct) [PMID 28877994]; LSM12 (IntAct) [PMID 26184334]; LSM14A (IntAct/BioGRID) [PMID 26184334, 28514442, 28877994, 33961781]; LSM14B (IntAct) [PMID 26184334]; LSM2 (IntAct) [PMID 26184334]; LUZP1 (IntAct) [PMID 28877994]; MAB21L2 (IntAct/BioGRID) [PMID 30833792]; MALSU1 (IntAct) [PMID 28877994]; MAP1LC3A (IntAct) [PMID 20562859]; MAP1LC3B (IntAct) [PMID 20562859]; MAP3K14 (IntAct) [PMID 14743216]; MAP4 (IntAct) [PMID 28877994]; MAP7D2 (IntAct) [PMID 28877994]; MAPK1 (IntAct/BioGRID) [PMID 20371701, 28877994]; MAPK13 (IntAct) [PMID 19135240]; MAPK14 (IntAct) [PMID 28877994].
SFPQ interacts with MAPT (IntAct) [PMID 26269332, 35063084]; MARCKS (IntAct) [PMID 28877994]; MARCKSL1 (IntAct) [PMID 28877994]; MATR3 (IntAct/BioGRID/HPRD) [PMID 11525732, 12840015, 28877994, 29511296, 29884807]; MAU2 (BioGRID) [PMID 31010829]; MCM2 (BioGRID) [PMID 25963833]; MCM3 (IntAct) [PMID 28877994]; MCM5 (IntAct/BioGRID) [PMID 25963833, 28877994]; MCRIP1 (IntAct) [PMID 26184334]; MCRIP2 (IntAct) [PMID 26184334]; MDC1 (IntAct/BioGRID) [PMID 29656893]; MDH1 (IntAct) [PMID 28877994]; MDH2 (IntAct) [PMID 28877994]; MDM2 (BioGRID) [PMID 24147044]; MED4 (IntAct) [PMID 28877994]; MEN1 (BioGRID) [PMID 35850772]; MEPCE (BioGRID) [PMID 24981860, 29845934]; METTL14 (IntAct/BioGRID) [PMID 29507755, 36597993]; METTL17 (BioGRID) [PMID 24981860]; METTL3 (IntAct/BioGRID) [PMID 29507755]; MFGE8 (IntAct) [PMID 28877994]; MICALL1 (IntAct) [PMID 28877994]; MIR1-1 (BioGRID) [PMID 28431233]; MIR1-2 (BioGRID) [PMID 28431233]; MIR106A (BioGRID) [PMID 28431233].
SFPQ interacts with MIR106B (BioGRID) [PMID 28431233]; MIR107 (BioGRID) [PMID 28431233]; MIR10B (BioGRID) [PMID 28431233]; MIR122 (BioGRID) [PMID 28431233]; MIR128-1 (BioGRID) [PMID 28431233]; MIR128-2 (BioGRID) [PMID 28431233]; MIR138-1 (BioGRID) [PMID 28431233]; MIR138-2 (BioGRID) [PMID 28431233]; MIR140 (BioGRID) [PMID 28431233]; MIR141 (BioGRID) [PMID 28431233]; MIR143 (BioGRID) [PMID 28431233]; MIR145 (BioGRID) [PMID 28431233]; MIR155 (BioGRID) [PMID 28431233]; MIR15A (BioGRID) [PMID 28431233]; MIR15B (BioGRID) [PMID 28431233]; MIR16-1 (BioGRID) [PMID 28431233]; MIR16-2 (BioGRID) [PMID 28431233]; MIR17 (BioGRID) [PMID 28431233]; MIR18A (BioGRID) [PMID 28431233]; MIR18B (BioGRID) [PMID 28431233]; MIR199A1 (BioGRID) [PMID 28431233]; MIR199A2 (BioGRID) [PMID 28431233]; MIR19A (BioGRID) [PMID 28431233]; MIR19B1 (BioGRID) [PMID 28431233]; MIR19B2 (BioGRID) [PMID 28431233].
SFPQ interacts with MIR200A (BioGRID) [PMID 28431233]; MIR200B (BioGRID) [PMID 28431233]; MIR200C (BioGRID) [PMID 28431233]; MIR205 (BioGRID) [PMID 28431233]; MIR206 (BioGRID) [PMID 28431233]; MIR20A (BioGRID) [PMID 28431233]; MIR20B (BioGRID) [PMID 28431233]; MIR21 (BioGRID) [PMID 28431233]; MIR214 (BioGRID) [PMID 28431233]; MIR221 (BioGRID) [PMID 28431233]; MIR222 (BioGRID) [PMID 28431233]; MIR25 (BioGRID) [PMID 28431233]; MIR29A (BioGRID) [PMID 28431233]; MIR29B1 (BioGRID) [PMID 28431233]; MIR29B2 (BioGRID) [PMID 28431233]; MIR29C (BioGRID) [PMID 28431233]; MIR31 (BioGRID) [PMID 28431233]; MIR34A (BioGRID) [PMID 28431233]; MIR34B (BioGRID) [PMID 28431233]; MIR34C (BioGRID) [PMID 28431233]; MIR363 (BioGRID) [PMID 28431233]; MIR429 (BioGRID) [PMID 28431233]; MIR451A (BioGRID) [PMID 28431233]; MIR7-2 (BioGRID) [PMID 28431233]; MIR7-3 (BioGRID) [PMID 28431233].